Organism: Mus musculus
Source: MSigDB 2026.2.Mm, Mammalian Phenotype Ontology

Members (16):
4930447C04Rik Ankrd31 Atf7ip2 Brip1 Brme1 Hfm1 M1ap Mir202 Prr19 Rad51ap2 Redic1 Spidr Spo11 Terb1 Tmprss12 Zfp541

Set: MP_ABNORMAL_X_Y_CHROMOSOME_SYNAPSIS_DURING_MALE_MEIOSIS
an anomaly in the process in which the side by side pairing and physical juxtaposition of X and Y chromosomes is created at the metaphase plate, usually resulting in incorrect sex chromosome disjunction
Exact source: MP:0011751
